Organism: Homo sapiens
Source: ChEA3 tissue library, lung
Content: genes co-expressed with the factor in samples of this tissue

Co-expressed genes (300):
RP11-350E12.5, AC092638.2, RBBP8P1, KLF15, LMOD2, ERLIN2, RP11-638L3.4, GDF7, RP11-329N22.2, ANKRD34A, AC004019.10, FOXI2, AICDA, RP5-928E24.4, OR7E148P, NTNG2, STAR, IFNL3P1, UCN3, GAN, CRB1, HS3ST3B1, ARK2C, RASA4B, RP1-296G17.3,
ADAMTS18, OR8B5P, GAD2, AFF2, SLITRK2, ADCYAP1R1, TBR1, POM121L9P, RIPPLY3, FAM110D, IBA57, CHRD, ADPRHL1, NOVA1, DUTP4, CBX1P5, IGKV3OR22-2, SLC25A5P9, GOLGA2P6, RP11-51E20.1, AC115115.4, AC110754.3, KLF8P1, MEP1AP4, OR4K5,
IRGC, RP5-964H19.2, HS3ST4, CST8, RP11-558F24.2, RPL6P21, DMRTB1, MTND5P28, KYNUP3, RP11-959F10.5, RP1-131F15.2, PCBD2, RPL29P2, UBE3D, ACTG1P16, EPO, SLC29A4P1, CTD-2062F14.2, KRTAP4-16, RPS2P45, ADRB1, TEX2, PMEL, AC140725.8, SERPINE3,
AC006987.6, LCE1B, CENPUP2, RPL23AP22, ZNF688, POU5F1P5, BOD1L2, PAK5, FIS1, SYCP3, FAM197Y9, FOXB1, KB-1980E6.2, RP11-527L4.9, LMX1A, BCL10, ZNF705D, CRIPT, STRN3, SYT12, GRIA4, CH507-42P11.1, AC008686.1, DLX3, RP11-252A24.2,
TECTB, AF165138.7, AC074141.3, RPS6P21, MIR9-1HG, AFMID, RAB26, MSX1, ATP8A2, SKIDA1, DPF1, ZNF492, GJA1P1, TMPRSS11B, MOBP, PPIAL4G, CELF5, DNAJB5P1, ANKRD20A7P, PROCA1, PSD4, NRBF2P4, PAX2, IPO8P1, AC013470.8,
FAM180B, ASGR1, AC004386.4, DSTNP1, ALG14, CACNG3, TRMT9B, PRR9, KDM3B, AC002310.17, PROP1, VN1R87P, RP11-290L1.6, DUSP8P2, OR4G11P, LLNLF-136C3.1, SLC25A6P1, GSTA10P, OR52E3P, DPPA5, RP1-142F18.2, RP11-191L9.5, U40455.1, REXO1L8P, RP11-333E13.4,
MED15P6, NF1P7, AQR, GPR45, ZNF285, AC008694.3, SPRR2E, CYP1D1P, ABC7-42418200C9.1, DUSP8P1, AC019178.3, PCDH8P1, CCDC179, ACTR3BP6, ADAM20P1, CFAP251, TNRC18P3, TMEM41A, TMEM252, GOLGA8S, CSPG5, RP5-837O21.2, PROSER3, USP27X, THAP12P6,
AC002429.5, RP11-54D18.2, OSTM1, POU4F2, TGM6, RP11-350G24.2, RP11-417L14.1, REXO1L6P, DUX4L9, SRRM3, KCNS2, CXXC4, SLC22A7, AC083899.1, LILRA5, ABHD17AP6, RP11-722G7.1, RP11-333A23.2, RND2, LCNL1, RLIMP2, PRAMEF33, GARIN1B, LRRC63, RP11-1223D19.5,
SCLY, MICA, PLEKHG7, TCEANC, NLRP4, PEAK3, ENTPD8, SH2D7, POU3F3, DCAKD, RS1, PXYLP1, GAPDHP52, RBMY2FP, SGPL1, ETV3, MEIOSIN, SPATA31D1, RP4-791K14.2, RP11-628J14.1, FANCD2, HAO2, HAUS2, FUT2, MAS1,
SPDYE7P, HINT3, AKR1C8, NOXRED1, RPLP0P2, UCP3, CASKIN1, AC026369.1, CDH13, GABRA1, RPL23AP35, ANKRD20A9P, PGAM1P11, IPO5P1, CICP27, ZNF284, TRAF6P1, SENP2, LRP12, TLCD2, LHFPL3, ENPP7, OR7E37P, FOXD2, RP11-159K7.1,
SHC1P2, JAKMIP2, SLC25A48, AC060834.2, NIFKP4, SSX5, RP11-12A20.7, SPINK13, NAA11, CCNDBP1, DLX6, CDKL1, PURG, CTC-479C5.12, OPRK1, CDH4, LRRC74BNL, RP11-5A19.5, CHRNA4, GCM1, PRODH2, CCL16, PHB1P9, MTCO1P24, GPT,
SIX3, TERF2, NUTM2G, RPS26P47, CCDC170, PPIAP19, DLG2, R3HDM2P2, ZNF414, RUNDC3B, GXYLT2, MDGA2, ZIC1, MTND4P20, C2orf68, CFHR3, AGBL2, ZNF66, AP1S3, PLA2G3, SRARP, TEDDM1, EBF1, LGI1, MAPKBP1

Transcription factor: MAFA (MAF bZIP transcription factor A)
